Organism: Homo sapiens
Source: GTRD 20.06 (part 3 of 9)
Method: at least one ChIP-seq meta-cluster of the factor in the promoter, -1000 to +100 bp from the transcription start site

Bound genes, continued:
DRAM1-AS1, DRAM2, DRAP1, DRAXIN, DRC10, DRC11, DRC2, DRC3, DRC4, DRC5, DRC8, DRC9, DRD1, DRD2, DRD4, DRD5, DRG1, DRG2, DRGX, DRICH1, DROSHA, DSC2, DSC3, DSCAM, DSCAM-AS1,
DSCAML1, DSCC1, DSCR10, DSCR4, DSCR8, DSCR9, DSE, DSEL, DSEL-AS1, DSG2, DSN1, DSP, DSP-AS1, DST, DSTN, DSTYK, DTD1, DTD2, DTL, DTNA, DTNB, DTNBP1, DTWD1, DTWD2, DTX1,
DTX2, DTX2P1-UPK3BP1-PMS2P11, DTX3, DTX3L, DTX4, DTYMK, DUBR, DUOX1, DUOX2, DUOXA1, DUS1L, DUS2, DUS3L, DUS4L, DUSP1, DUSP10, DUSP11, DUSP12, DUSP13B, DUSP14, DUSP15, DUSP16, DUSP18, DUSP19, DUSP2,
DUSP21, DUSP22, DUSP23, DUSP28, DUSP3, DUSP4, DUSP5, DUSP6, DUSP7, DUSP8, DUSP9, DUT, DUT-AS1, DUX4L16, DUX4L18, DUX4L19, DUX4L31, DUX4L33, DUX4L37, DVL1, DVL2, DVL3, DXO, DYDC1, DYDC2,
DYM, DYNC1H1, DYNC1I1, DYNC1I2, DYNC1LI1, DYNC1LI2, DYNC1LI2-DT, DYNC2H1, DYNC2I1, DYNC2I2, DYNLL1, DYNLL2, DYNLL2-DT, DYNLRB1, DYNLT1, DYNLT2, DYNLT2B, DYNLT3, DYNLT4, DYNLT5, DYRK1A, DYRK1B, DYRK2, DYRK3, DYRK3-AS1,
DYRK4, DYSF, DZANK1, DZIP1, DZIP1L, DZIP3, E2F1, E2F2, E2F3, E2F3-IT1, E2F4, E2F5, E2F6, E2F7, E2F8, E4F1, EAF1, EAF2, EAPP, EARS2, EBAG9, EBF1, EBF3, EBF4, EBI3,
EBLN3P, EBNA1BP2, EBP, EBPL, ECD, ECE1, ECE2, ECEL1, ECH1, ECHDC1, ECHDC2, ECHDC3, ECI1, ECI2, ECI2-DT, ECM1, ECPAS, ECRG4, ECSIT, ECT2, EDA, EDARADD, EDC3, EDC4, EDEM1,
EDEM2, EDEM3, EDF1, EDIL3, EDIL3-DT, EDN2, EDN3, EDNRB, EDRF1, EDRF1-DT, EEA1, EED, EEF1A1, EEF1A1P23, EEF1A1P24, EEF1A1P4, EEF1A1P45, EEF1A2, EEF1AKMT2, EEF1AKMT3, EEF1B2, EEF1B2P2, EEF1D, EEF1DP5, EEF1DP7,
EEF1E1, EEF1G, EEF2, EEF2K, EEF2KMT, EEFSEC, EEIG1, EEIG2, EEPD1, EFCAB10, EFCAB10-AS1, EFCAB11, EFCAB12, EFCAB13, EFCAB14, EFCAB5, EFCAB6, EFCAB6-DT, EFCAB7, EFCAB9, EFCC1, EFEMP1, EFEMP2, EFHB, EFHC1,
EFHC2, EFHD1, EFHD2, EFL1, EFNA1, EFNA2, EFNA3, EFNA4, EFNA4-EFNA3, EFNA5, EFNB1, EFNB2, EFNB3, EFR3A, EFR3B, EFS, EFTUD2, EGFL7, EGFL8, EGFLAM, EGFR, EGFR-AS1, EGLN1, EGLN2, EGLN3,
EGR1, EGR2, EGR3, EGR4, EHBP1, EHBP1L1, EHD1, EHD2, EHD3, EHD4, EHF, EHHADH, EHMT1, EHMT2, EI24, EID1, EID3, EIF1, EIF1AD, EIF1AX, EIF1AY, EIF1B, EIF2A, EIF2AK1, EIF2AK2,
EIF2AK3-DT, EIF2AK4, EIF2B1, EIF2B2, EIF2B3, EIF2B4, EIF2B5, EIF2D, EIF2S1, EIF2S2, EIF2S3, EIF3A, EIF3B, EIF3D, EIF3E, EIF3EP4, EIF3F, EIF3G, EIF3H, EIF3I, EIF3J, EIF3J-DT, EIF3K, EIF3L, EIF3M,
EIF4A1, EIF4A2, EIF4A3, EIF4B, EIF4E, EIF4E1B, EIF4E2, EIF4E3, EIF4EBP1, EIF4EBP2, EIF4EBP3, EIF4ENIF1, EIF4G1, EIF4G2, EIF4G3, EIF4H, EIF5, EIF5A, EIF5A2, EIF5B, EIF6, EIPR1, ELAC1, ELAC2, ELANE,
ELAPOR1, ELAPOR2, ELAVL1, ELAVL2, ELAVL3, ELF1, ELF2, ELF3, ELF4, ELF5, ELFN1-AS1, ELFN2, ELK1, ELK1P1, ELK3, ELK4, ELL, ELL2, ELL3, ELMO1, ELMO2, ELMO2P1, ELMO3, ELMOD1, ELMOD2,
ELMOD3, ELN, ELN-AS1, ELOA, ELOA-AS1, ELOB, ELOBP1, ELOC, ELOF1, ELOVL1, ELOVL2, ELOVL2-AS1, ELOVL4, ELOVL5, ELOVL6, ELOVL7, ELP1, ELP2, ELP3, ELP4, ELP5, ELP6, ELSPBP1, EMBP1, EMC1,
EMC1-AS1, EMC10, EMC2, EMC3, EMC4, EMC6, EMC7, EMC9, EMD, EME1, EME2, EMG1, EMG1-1, EMID1, EMILIN1, EMILIN2, EMILIN3, EML1, EML2, EML2-AS1, EML3, EML4, EML5, EML6, EMP1,
EMP2, EMP3, EMSY, EMSY-DT, EMX1, EMX2, EMX2OS, EN1, EN2, EN2-DT, ENAH, ENC1, ENDOD1, ENDOG, ENDOU, ENDOV, ENG, ENGASE, ENHO, ENKD1, ENKUR, ENO1, ENO1-AS1, ENO2, ENO3,
ENO4, ENOPH1, ENOSF1, ENOX1, ENOX2, ENPEP, ENPP1, ENPP2, ENPP3, ENPP5, ENPP6, ENSA, ENSG00000004866, ENSG00000063587, ENSG00000064489, ENSG00000100101, ENSG00000105793, ENSG00000105889, ENSG00000106540, ENSG00000111671, ENSG00000111780, ENSG00000111850, ENSG00000112541, ENSG00000115239, ENSG00000116957,
ENSG00000118976, ENSG00000119812, ENSG00000120341, ENSG00000120709, ENSG00000122043, ENSG00000124224, ENSG00000124593, ENSG00000125385, ENSG00000125514, ENSG00000126861, ENSG00000130703, ENSG00000132204, ENSG00000133475, ENSG00000133808, ENSG00000133961, ENSG00000137843, ENSG00000139323, ENSG00000140650, ENSG00000141858, ENSG00000141979, ENSG00000142539, ENSG00000144455, ENSG00000144785, ENSG00000145075, ENSG00000145391,
ENSG00000145979, ENSG00000146521, ENSG00000148362, ENSG00000149557, ENSG00000151067, ENSG00000151327, ENSG00000151611, ENSG00000154874, ENSG00000156273, ENSG00000157306, ENSG00000158169, ENSG00000158747, ENSG00000159216, ENSG00000159239, ENSG00000159247, ENSG00000159712, ENSG00000162840, ENSG00000163156, ENSG00000163602, ENSG00000164053, ENSG00000164616, ENSG00000165121, ENSG00000166104, ENSG00000166272, ENSG00000166848,
ENSG00000167774, ENSG00000167807, ENSG00000168746, ENSG00000168852, ENSG00000169084, ENSG00000169093, ENSG00000169253, ENSG00000170919, ENSG00000171570, ENSG00000171714, ENSG00000172014, ENSG00000172186, ENSG00000172746, ENSG00000172974, ENSG00000173366, ENSG00000174028, ENSG00000174408, ENSG00000174495, ENSG00000174680, ENSG00000174715, ENSG00000174840, ENSG00000175170, ENSG00000176007, ENSG00000176043, ENSG00000176124,
ENSG00000176222, ENSG00000176243, ENSG00000176343, ENSG00000176659, ENSG00000176700, ENSG00000176912, ENSG00000176933, ENSG00000176998, ENSG00000177173, ENSG00000177337, ENSG00000177418, ENSG00000177447, ENSG00000177776, ENSG00000177822, ENSG00000178082, ENSG00000178636, ENSG00000178660, ENSG00000178734, ENSG00000178882, ENSG00000179038, ENSG00000179082, ENSG00000179101, ENSG00000179277, ENSG00000179342, ENSG00000179967,
ENSG00000180071, ENSG00000180105, ENSG00000180385, ENSG00000180867, ENSG00000181097, ENSG00000181135, ENSG00000181222, ENSG00000181741, ENSG00000182057, ENSG00000182257, ENSG00000182347, ENSG00000182351, ENSG00000182621, ENSG00000183148, ENSG00000183308, ENSG00000183929, ENSG00000184012, ENSG00000184220, ENSG00000184414, ENSG00000184523, ENSG00000185041, ENSG00000185168, ENSG00000185275, ENSG00000186047, ENSG00000186152,
ENSG00000186184, ENSG00000186301, ENSG00000186369, ENSG00000186448, ENSG00000186854, ENSG00000186940, ENSG00000187534, ENSG00000188002, ENSG00000188086, ENSG00000188185, ENSG00000188223, ENSG00000188365, ENSG00000188459, ENSG00000188646, ENSG00000188850, ENSG00000196096, ENSG00000196295, ENSG00000196605, ENSG00000196741, ENSG00000196826, ENSG00000196951, ENSG00000197099, ENSG00000197182, ENSG00000197536, ENSG00000197582,
ENSG00000197912, ENSG00000197943, ENSG00000198106, ENSG00000198211, ENSG00000198454, ENSG00000198948, ENSG00000199622, ENSG00000199730, ENSG00000199975, ENSG00000200084, ENSG00000200708, ENSG00000201428, ENSG00000201533, ENSG00000201715, ENSG00000202099, ENSG00000202360, ENSG00000202415, ENSG00000203321, ENSG00000203362, ENSG00000203363, ENSG00000203414, ENSG00000203441, ENSG00000203497, ENSG00000203546, ENSG00000203647,
ENSG00000203706, ENSG00000203709, ENSG00000203761, ENSG00000203804, ENSG00000204003, ENSG00000204011, ENSG00000204055, ENSG00000204060, ENSG00000204071, ENSG00000204121, ENSG00000204188, ENSG00000204352, ENSG00000204399, ENSG00000204422, ENSG00000204429, ENSG00000204434, ENSG00000204529, ENSG00000204685, ENSG00000204709, ENSG00000204791, ENSG00000204860, ENSG00000204872, ENSG00000204894, ENSG00000205361, ENSG00000205424,
ENSG00000205464, ENSG00000205488, ENSG00000205534, ENSG00000205622, ENSG00000205716, ENSG00000205794, ENSG00000205971, ENSG00000206090, ENSG00000206120, ENSG00000206145, ENSG00000206417, ENSG00000206549, ENSG00000206828, ENSG00000212127, ENSG00000212541, ENSG00000212743, ENSG00000212978, ENSG00000213003, ENSG00000213036, ENSG00000213061, ENSG00000213063, ENSG00000213069, ENSG00000213082, ENSG00000213089, ENSG00000213137,
ENSG00000213149, ENSG00000213160, ENSG00000213172, ENSG00000213197, ENSG00000213204, ENSG00000213205, ENSG00000213209, ENSG00000213297, ENSG00000213328, ENSG00000213332, ENSG00000213344, ENSG00000213376, ENSG00000213409, ENSG00000213434, ENSG00000213450, ENSG00000213530, ENSG00000213539, ENSG00000213540, ENSG00000213549, ENSG00000213560, ENSG00000213645, ENSG00000213703, ENSG00000213711, ENSG00000213721, ENSG00000213871,
ENSG00000213885, ENSG00000213888, ENSG00000213904, ENSG00000213999, ENSG00000214031, ENSG00000214041, ENSG00000214067, ENSG00000214077, ENSG00000214141, ENSG00000214145, ENSG00000214189, ENSG00000214190, ENSG00000214265, ENSG00000214330, ENSG00000214347, ENSG00000214366, ENSG00000214369, ENSG00000214433, ENSG00000214439, ENSG00000214546, ENSG00000214559, ENSG00000214646, ENSG00000214659, ENSG00000214743, ENSG00000214759,
ENSG00000214772, ENSG00000214796, ENSG00000214812, ENSG00000214826, ENSG00000214867, ENSG00000214890, ENSG00000214900, ENSG00000214973, ENSG00000214975, ENSG00000214999, ENSG00000215023, ENSG00000215067, ENSG00000215094, ENSG00000215096, ENSG00000215117, ENSG00000215154, ENSG00000215158, ENSG00000215177, ENSG00000215221, ENSG00000215237, ENSG00000215296, ENSG00000215317, ENSG00000215353, ENSG00000215380, ENSG00000215381,
ENSG00000215440, ENSG00000215447, ENSG00000215464, ENSG00000215477, ENSG00000215493, ENSG00000215512, ENSG00000215572, ENSG00000215790, ENSG00000215838, ENSG00000215878, ENSG00000215905, ENSG00000215909, ENSG00000216378, ENSG00000216523, ENSG00000216621, ENSG00000216775, ENSG00000216813, ENSG00000216966, ENSG00000217159, ENSG00000217408, ENSG00000217527, ENSG00000217539, ENSG00000217643, ENSG00000217776, ENSG00000217783,
ENSG00000217801, ENSG00000217825, ENSG00000217862, ENSG00000218226, ENSG00000218350, ENSG00000218586, ENSG00000218596, ENSG00000218672, ENSG00000218676, ENSG00000218902, ENSG00000218986, ENSG00000219027, ENSG00000219150, ENSG00000219159, ENSG00000219298, ENSG00000219507, ENSG00000219529, ENSG00000219682, ENSG00000219700, ENSG00000219891, ENSG00000220256, ENSG00000220343, ENSG00000220347, ENSG00000220583, ENSG00000220734,
ENSG00000220804, ENSG00000220871, ENSG00000220908, ENSG00000220960, ENSG00000220986, ENSG00000221031, ENSG00000221753, ENSG00000221857, ENSG00000221961, ENSG00000221990, ENSG00000222438, ENSG00000223039, ENSG00000223313, ENSG00000223398, ENSG00000223401, ENSG00000223403, ENSG00000223436, ENSG00000223473, ENSG00000223475, ENSG00000223478, ENSG00000223495, ENSG00000223508, ENSG00000223528, ENSG00000223559, ENSG00000223575,
ENSG00000223586, ENSG00000223612, ENSG00000223617, ENSG00000223635, ENSG00000223646, ENSG00000223653, ENSG00000223669, ENSG00000223714, ENSG00000223723, ENSG00000223725, ENSG00000223734, ENSG00000223745, ENSG00000223749, ENSG00000223768, ENSG00000223791, ENSG00000223797, ENSG00000223799, ENSG00000223804, ENSG00000223813, ENSG00000223841, ENSG00000223896, ENSG00000223920, ENSG00000223935, ENSG00000223946, ENSG00000223965,
ENSG00000223982, ENSG00000223993, ENSG00000224001, ENSG00000224027, ENSG00000224032, ENSG00000224040, ENSG00000224043, ENSG00000224063, ENSG00000224066, ENSG00000224067, ENSG00000224078, ENSG00000224079, ENSG00000224086, ENSG00000224093, ENSG00000224110, ENSG00000224157, ENSG00000224167, ENSG00000224273, ENSG00000224277, ENSG00000224307, ENSG00000224309, ENSG00000224311, ENSG00000224312, ENSG00000224318, ENSG00000224321,
ENSG00000224337, ENSG00000224358, ENSG00000224366, ENSG00000224367, ENSG00000224407, ENSG00000224412, ENSG00000224415, ENSG00000224418, ENSG00000224441, ENSG00000224448, ENSG00000224465, ENSG00000224466, ENSG00000224467, ENSG00000224505, ENSG00000224540, ENSG00000224553, ENSG00000224570, ENSG00000224579, ENSG00000224604, ENSG00000224614, ENSG00000224616, ENSG00000224629, ENSG00000224637, ENSG00000224647, ENSG00000224662,
ENSG00000224666, ENSG00000224669, ENSG00000224677, ENSG00000224680, ENSG00000224689, ENSG00000224727, ENSG00000224758, ENSG00000224786, ENSG00000224807, ENSG00000224836, ENSG00000224861, ENSG00000224897, ENSG00000224927, ENSG00000224968, ENSG00000224988, ENSG00000225008, ENSG00000225018, ENSG00000225028, ENSG00000225039, ENSG00000225122, ENSG00000225138, ENSG00000225165, ENSG00000225169, ENSG00000225173, ENSG00000225194,
ENSG00000225205, ENSG00000225221, ENSG00000225259, ENSG00000225264, ENSG00000225302, ENSG00000225336, ENSG00000225370, ENSG00000225386, ENSG00000225398, ENSG00000225407, ENSG00000225413, ENSG00000225422, ENSG00000225442, ENSG00000225446, ENSG00000225447, ENSG00000225478, ENSG00000225506, ENSG00000225510, ENSG00000225511, ENSG00000225513, ENSG00000225531, ENSG00000225585, ENSG00000225632, ENSG00000225670, ENSG00000225675,
ENSG00000225727, ENSG00000225741, ENSG00000225745, ENSG00000225746, ENSG00000225760, ENSG00000225774, ENSG00000225806, ENSG00000225813, ENSG00000225832, ENSG00000225850, ENSG00000225857, ENSG00000225864, ENSG00000225870, ENSG00000225871, ENSG00000225880, ENSG00000225905, ENSG00000225914, ENSG00000225938, ENSG00000225969, ENSG00000225975, ENSG00000225978, ENSG00000225979, ENSG00000225981, ENSG00000226005, ENSG00000226038,
ENSG00000226040, ENSG00000226041, ENSG00000226043, ENSG00000226054, ENSG00000226074, ENSG00000226142, ENSG00000226148, ENSG00000226183, ENSG00000226200, ENSG00000226212, ENSG00000226229, ENSG00000226243, ENSG00000226301, ENSG00000226314, ENSG00000226330, ENSG00000226355, ENSG00000226356, ENSG00000226386, ENSG00000226419, ENSG00000226427, ENSG00000226432, ENSG00000226435, ENSG00000226445, ENSG00000226455, ENSG00000226465,
ENSG00000226472, ENSG00000226486, ENSG00000226507, ENSG00000226510, ENSG00000226543, ENSG00000226549, ENSG00000226553, ENSG00000226557, ENSG00000226604, ENSG00000226632, ENSG00000226644, ENSG00000226659, ENSG00000226668, ENSG00000226745, ENSG00000226747, ENSG00000226756, ENSG00000226767, ENSG00000226779, ENSG00000226803, ENSG00000226818, ENSG00000226819, ENSG00000226820, ENSG00000226853, ENSG00000226856, ENSG00000226859,
ENSG00000226864, ENSG00000226875, ENSG00000226886, ENSG00000226900, ENSG00000226912, ENSG00000226933, ENSG00000226944, ENSG00000226945, ENSG00000226954, ENSG00000226987, ENSG00000227036, ENSG00000227038, ENSG00000227073, ENSG00000227080, ENSG00000227110, ENSG00000227141, ENSG00000227175, ENSG00000227195, ENSG00000227245, ENSG00000227262, ENSG00000227295, ENSG00000227313, ENSG00000227352, ENSG00000227397, ENSG00000227398,
ENSG00000227406, ENSG00000227438, ENSG00000227468, ENSG00000227482, ENSG00000227486, ENSG00000227487, ENSG00000227491, ENSG00000227492, ENSG00000227497, ENSG00000227499, ENSG00000227540, ENSG00000227543, ENSG00000227589, ENSG00000227660, ENSG00000227671, ENSG00000227702, ENSG00000227706, ENSG00000227725, ENSG00000227755, ENSG00000227758, ENSG00000227765, ENSG00000227766, ENSG00000227775, ENSG00000227799, ENSG00000227803,
ENSG00000227813, ENSG00000227842, ENSG00000227905, ENSG00000227910, ENSG00000227911, ENSG00000227945, ENSG00000227946, ENSG00000227953, ENSG00000227959, ENSG00000228015, ENSG00000228043, ENSG00000228044, ENSG00000228055, ENSG00000228132, ENSG00000228141, ENSG00000228144, ENSG00000228146, ENSG00000228175, ENSG00000228184, ENSG00000228191, ENSG00000228201, ENSG00000228242, ENSG00000228259, ENSG00000228265, ENSG00000228274,
ENSG00000228283, ENSG00000228285, ENSG00000228288, ENSG00000228289, ENSG00000228292, ENSG00000228293, ENSG00000228305, ENSG00000228322, ENSG00000228323, ENSG00000228327, ENSG00000228330, ENSG00000228340, ENSG00000228350, ENSG00000228393, ENSG00000228398, ENSG00000228404, ENSG00000228432, ENSG00000228477, ENSG00000228481, ENSG00000228485, ENSG00000228499, ENSG00000228506, ENSG00000228507, ENSG00000228512, ENSG00000228613,
ENSG00000228616, ENSG00000228624, ENSG00000228700, ENSG00000228702, ENSG00000228703, ENSG00000228709, ENSG00000228737, ENSG00000228782, ENSG00000228791, ENSG00000228801, ENSG00000228816, ENSG00000228839, ENSG00000228903, ENSG00000228917, ENSG00000228918, ENSG00000228928, ENSG00000228952, ENSG00000228956, ENSG00000228962, ENSG00000228966, ENSG00000228974, ENSG00000228986, ENSG00000228998, ENSG00000229020, ENSG00000229046,
ENSG00000229068, ENSG00000229086, ENSG00000229106, ENSG00000229107, ENSG00000229140, ENSG00000229155, ENSG00000229167, ENSG00000229204, ENSG00000229217, ENSG00000229228, ENSG00000229259, ENSG00000229273, ENSG00000229282, ENSG00000229291, ENSG00000229303, ENSG00000229334, ENSG00000229338, ENSG00000229358, ENSG00000229365, ENSG00000229367, ENSG00000229386, ENSG00000229388, ENSG00000229407, ENSG00000229435, ENSG00000229436,
ENSG00000229455, ENSG00000229473, ENSG00000229485, ENSG00000229497, ENSG00000229498, ENSG00000229511, ENSG00000229539, ENSG00000229559, ENSG00000229560, ENSG00000229582, ENSG00000229590, ENSG00000229593, ENSG00000229625, ENSG00000229658, ENSG00000229666, ENSG00000229703, ENSG00000229704, ENSG00000229715, ENSG00000229751, ENSG00000229766, ENSG00000229782, ENSG00000229792, ENSG00000229827, ENSG00000229862, ENSG00000229875,
ENSG00000229922, ENSG00000229927, ENSG00000229931, ENSG00000229944, ENSG00000229947, ENSG00000229970, ENSG00000229989, ENSG00000229999, ENSG00000230003, ENSG00000230021, ENSG00000230022, ENSG00000230026, ENSG00000230039, ENSG00000230043, ENSG00000230051, ENSG00000230061, ENSG00000230079, ENSG00000230084, ENSG00000230091, ENSG00000230097, ENSG00000230098, ENSG00000230104, ENSG00000230124, ENSG00000230138, ENSG00000230140,
ENSG00000230157, ENSG00000230165, ENSG00000230185, ENSG00000230212, ENSG00000230216, ENSG00000230258, ENSG00000230337, ENSG00000230353, ENSG00000230375, ENSG00000230385, ENSG00000230415, ENSG00000230418, ENSG00000230477, ENSG00000230492, ENSG00000230500, ENSG00000230521, ENSG00000230526, ENSG00000230530, ENSG00000230555, ENSG00000230564, ENSG00000230641, ENSG00000230647, ENSG00000230658, ENSG00000230690, ENSG00000230695,
ENSG00000230731, ENSG00000230756, ENSG00000230832, ENSG00000230865, ENSG00000230866, ENSG00000230899, ENSG00000230910, ENSG00000230955, ENSG00000230993, ENSG00000231102, ENSG00000231120, ENSG00000231130, ENSG00000231139, ENSG00000231160, ENSG00000231162, ENSG00000231167, ENSG00000231169, ENSG00000231170, ENSG00000231187, ENSG00000231188, ENSG00000231196, ENSG00000231228, ENSG00000231231, ENSG00000231243, ENSG00000231293,
ENSG00000231294, ENSG00000231304, ENSG00000231362, ENSG00000231424, ENSG00000231441, ENSG00000231466, ENSG00000231471, ENSG00000231480, ENSG00000231513, ENSG00000231531, ENSG00000231566, ENSG00000231584, ENSG00000231585, ENSG00000231588, ENSG00000231622, ENSG00000231643, ENSG00000231655, ENSG00000231668, ENSG00000231675, ENSG00000231703, ENSG00000231711, ENSG00000231715, ENSG00000231726, ENSG00000231743, ENSG00000231744,
ENSG00000231764, ENSG00000231770, ENSG00000231793, ENSG00000231802, ENSG00000231808, ENSG00000231840, ENSG00000231856, ENSG00000231881, ENSG00000231909, ENSG00000231916, ENSG00000231920, ENSG00000231991, ENSG00000232022, ENSG00000232044, ENSG00000232057, ENSG00000232065, ENSG00000232081, ENSG00000232096, ENSG00000232098, ENSG00000232104, ENSG00000232115, ENSG00000232118, ENSG00000232155, ENSG00000232167, ENSG00000232185,
ENSG00000232202, ENSG00000232208, ENSG00000232273, ENSG00000232298, ENSG00000232332, ENSG00000232334, ENSG00000232352, ENSG00000232354, ENSG00000232406, ENSG00000232412, ENSG00000232437, ENSG00000232445, ENSG00000232454, ENSG00000232455, ENSG00000232467, ENSG00000232480, ENSG00000232504, ENSG00000232505, ENSG00000232518, ENSG00000232546, ENSG00000232599, ENSG00000232646, ENSG00000232675, ENSG00000232687, ENSG00000232709,
ENSG00000232725, ENSG00000232736, ENSG00000232742, ENSG00000232789, ENSG00000232835, ENSG00000232874, ENSG00000232875, ENSG00000232879, ENSG00000232896, ENSG00000232909, ENSG00000232912, ENSG00000232925, ENSG00000232947, ENSG00000232983, ENSG00000232994, ENSG00000233008, ENSG00000233028, ENSG00000233038, ENSG00000233058, ENSG00000233070, ENSG00000233098, ENSG00000233108, ENSG00000233109, ENSG00000233155, ENSG00000233170,
ENSG00000233183, ENSG00000233203, ENSG00000233225, ENSG00000233236, ENSG00000233246, ENSG00000233255, ENSG00000233270, ENSG00000233313, ENSG00000233347, ENSG00000233352, ENSG00000233396, ENSG00000233480, ENSG00000233483, ENSG00000233487, ENSG00000233509, ENSG00000233529, ENSG00000233541, ENSG00000233547, ENSG00000233588, ENSG00000233613, ENSG00000233626, ENSG00000233639, ENSG00000233644, ENSG00000233656, ENSG00000233673,
ENSG00000233677, ENSG00000233691, ENSG00000233695, ENSG00000233711, ENSG00000233720, ENSG00000233723, ENSG00000233737, ENSG00000233778, ENSG00000233797, ENSG00000233806, ENSG00000233825, ENSG00000233836, ENSG00000233846, ENSG00000233848, ENSG00000233870, ENSG00000233871, ENSG00000233891, ENSG00000233918, ENSG00000233937, ENSG00000233962, ENSG00000233975, ENSG00000233998, ENSG00000234008, ENSG00000234026, ENSG00000234043,
ENSG00000234044, ENSG00000234061, ENSG00000234062, ENSG00000234076, ENSG00000234085, ENSG00000234102, ENSG00000234159, ENSG00000234177, ENSG00000234193, ENSG00000234206, ENSG00000234233, ENSG00000234261, ENSG00000234272, ENSG00000234297, ENSG00000234323, ENSG00000234336, ENSG00000234350, ENSG00000234426, ENSG00000234478, ENSG00000234494, ENSG00000234502, ENSG00000234509, ENSG00000234515, ENSG00000234534, ENSG00000234535,
ENSG00000234556, ENSG00000234571, ENSG00000234589, ENSG00000234620, ENSG00000234629, ENSG00000234636, ENSG00000234648, ENSG00000234658, ENSG00000234663, ENSG00000234685, ENSG00000234688, ENSG00000234690, ENSG00000234692, ENSG00000234695, ENSG00000234703, ENSG00000234773, ENSG00000234775, ENSG00000234800, ENSG00000234819, ENSG00000234832, ENSG00000234894, ENSG00000234928, ENSG00000234961, ENSG00000234983, ENSG00000235010,
ENSG00000235013, ENSG00000235021, ENSG00000235035, ENSG00000235042, ENSG00000235058, ENSG00000235064, ENSG00000235072, ENSG00000235079, ENSG00000235084, ENSG00000235095, ENSG00000235102, ENSG00000235108, ENSG00000235113, ENSG00000235115, ENSG00000235120, ENSG00000235141, ENSG00000235151, ENSG00000235159, ENSG00000235189, ENSG00000235214, ENSG00000235237, ENSG00000235280, ENSG00000235290, ENSG00000235298, ENSG00000235316,
ENSG00000235319, ENSG00000235333, ENSG00000235338, ENSG00000235354, ENSG00000235371, ENSG00000235415, ENSG00000235438, ENSG00000235494, ENSG00000235501, ENSG00000235510, ENSG00000235522, ENSG00000235549, ENSG00000235554, ENSG00000235559, ENSG00000235571, ENSG00000235594, ENSG00000235636, ENSG00000235663, ENSG00000235674, ENSG00000235734, ENSG00000235763, ENSG00000235790, ENSG00000235808, ENSG00000235829, ENSG00000235871,
ENSG00000235888, ENSG00000235910, ENSG00000235924, ENSG00000235926, ENSG00000235944, ENSG00000235945, ENSG00000236008, ENSG00000236015, ENSG00000236017, ENSG00000236021, ENSG00000236053, ENSG00000236107, ENSG00000236136, ENSG00000236153, ENSG00000236200, ENSG00000236229, ENSG00000236269, ENSG00000236281, ENSG00000236327, ENSG00000236333, ENSG00000236355, ENSG00000236380, ENSG00000236382, ENSG00000236408, ENSG00000236430,
ENSG00000236437, ENSG00000236440, ENSG00000236456, ENSG00000236474, ENSG00000236504, ENSG00000236514, ENSG00000236519, ENSG00000236527, ENSG00000236591, ENSG00000236596, ENSG00000236616, ENSG00000236617, ENSG00000236643, ENSG00000236658, ENSG00000236677, ENSG00000236681, ENSG00000236741, ENSG00000236751, ENSG00000236790, ENSG00000236814, ENSG00000236816, ENSG00000236818, ENSG00000236834, ENSG00000236848, ENSG00000236857,
ENSG00000236858, ENSG00000236869, ENSG00000236894, ENSG00000236939, ENSG00000236940, ENSG00000236963, ENSG00000237001, ENSG00000237004, ENSG00000237021, ENSG00000237042, ENSG00000237054, ENSG00000237118, ENSG00000237126, ENSG00000237139, ENSG00000237154, ENSG00000237163, ENSG00000237200, ENSG00000237264, ENSG00000237268, ENSG00000237274, ENSG00000237276, ENSG00000237298, ENSG00000237301, ENSG00000237351, ENSG00000237352,
ENSG00000237361, ENSG00000237380, ENSG00000237389, ENSG00000237436, ENSG00000237438, ENSG00000237451, ENSG00000237453, ENSG00000237499, ENSG00000237517, ENSG00000237525, ENSG00000237555, ENSG00000237557, ENSG00000237580, ENSG00000237601, ENSG00000237620, ENSG00000237637, ENSG00000237643, ENSG00000237661, ENSG00000237662, ENSG00000237669, ENSG00000237672, ENSG00000237719, ENSG00000237753, ENSG00000237758, ENSG00000237786,
ENSG00000237810, ENSG00000237833, ENSG00000237854, ENSG00000237863, ENSG00000237879, ENSG00000237922, ENSG00000237945, ENSG00000237947, ENSG00000237978, ENSG00000237980, ENSG00000238018, ENSG00000238045, ENSG00000238058, ENSG00000238061, ENSG00000238063, ENSG00000238085, ENSG00000238110, ENSG00000238123, ENSG00000238132, ENSG00000238164, ENSG00000238166, ENSG00000238188, ENSG00000238221, ENSG00000238225, ENSG00000238251,
ENSG00000238275, ENSG00000238279, ENSG00000238286, ENSG00000238287, ENSG00000238290, ENSG00000238755, ENSG00000239218, ENSG00000239445, ENSG00000239503, ENSG00000239523, ENSG00000239539, ENSG00000239556, ENSG00000239559, ENSG00000239569, ENSG00000239600, ENSG00000239719, ENSG00000239736, ENSG00000239783, ENSG00000239793, ENSG00000239809, ENSG00000239831, ENSG00000239881, ENSG00000239911, ENSG00000239944, ENSG00000239969,
ENSG00000239985, ENSG00000240002, ENSG00000240006, ENSG00000240050, ENSG00000240063, ENSG00000240108, ENSG00000240122, ENSG00000240132, ENSG00000240197, ENSG00000240219, ENSG00000240328, ENSG00000240338, ENSG00000240429, ENSG00000240513, ENSG00000240524, ENSG00000240761, ENSG00000240790, ENSG00000240869, ENSG00000240875, ENSG00000240919, ENSG00000240970, ENSG00000240992, ENSG00000241043, ENSG00000241146, ENSG00000241318,
ENSG00000241362, ENSG00000241418, ENSG00000241434, ENSG00000241439, ENSG00000241456, ENSG00000241539, ENSG00000241572, ENSG00000241622, ENSG00000241661, ENSG00000241690, ENSG00000241695, ENSG00000241754, ENSG00000241788, ENSG00000241825, ENSG00000241859, ENSG00000241907, ENSG00000241946, ENSG00000241950, ENSG00000241990, ENSG00000242073, ENSG00000242147, ENSG00000242162, ENSG00000242242, ENSG00000242244, ENSG00000242308,
ENSG00000242314, ENSG00000242324, ENSG00000242337, ENSG00000242411, ENSG00000242440, ENSG00000242507, ENSG00000242552, ENSG00000242561, ENSG00000242598, ENSG00000242613, ENSG00000242736, ENSG00000242756, ENSG00000242759, ENSG00000242770, ENSG00000242797, ENSG00000242814, ENSG00000242908, ENSG00000242953, ENSG00000242960, ENSG00000242992, ENSG00000243014, ENSG00000243022, ENSG00000243024, ENSG00000243085, ENSG00000243193,
ENSG00000243280, ENSG00000243287, ENSG00000243300, ENSG00000243304, ENSG00000243347, ENSG00000243368, ENSG00000243403, ENSG00000243423, ENSG00000243479, ENSG00000243491, ENSG00000243501, ENSG00000243568, ENSG00000243679, ENSG00000243766, ENSG00000243802, ENSG00000243915, ENSG00000244036, ENSG00000244039, ENSG00000244062, ENSG00000244153, ENSG00000244239, ENSG00000244255, ENSG00000244300, ENSG00000244301, ENSG00000244331

Factor: ZBTB7A (zinc finger and BTB domain containing 7A)
